# PMC6469946-aav1472 Data File S3.xlsx-PPARG Targets UP RNA-Seq Young-Supplemental Table 3 PPARG Targets Up Regulated In dKO Vs CONTROL RNA-Seq Young FDR 0 1 N 376

Organism: Homo sapiens
Source: Enrichr library Rummagene signatures
Set type: gene sets mined from supplementary tables of open-access papers
Resource: https://rummagene.com/

Labelled up (366):
ACADL, ACADM, ACADS, ACAT2, ACBD4, ACOT13, ACOX1, ACSL3, ACSM3, ADIG, ADIPOQ, ADORA1, AGPAT2, AGT, ALAD, ALDH2, ANP32B, ANXA5, AP2A2, ARGLU1, ASNS, ASPH, ATF4, ATF5, ATP5F1D,
ATP5MF, ATP5MK, BCKDHB, BICD2, BOLA1, BRK1, BSG, C3, CAMSAP2, CANX, CARHSP1, CAT, CCT5, CDC34, CDKN1A, CDO1, CHCHD10, CHCHD2, CHCHD2P9, CHCHD4, CHP1, CHST1, CIDEA, CISD1, CLPTM1,
CMBL, CNNM2, COMMD3, COMTD1, COX14, COX6A1, COX6C, COX7A2, COX7A2L, COX7A2P2, COX8A, CSAD, CYB5B, CYP2E1, CYP51A1, DBI, DCAF10, DDT, DDTL, DGAT2, DGCR6, DGCR6L, DHCR24, DIPK1B, DNAJA1,
DNAJB6, DOHH, DPEP1, DTX4, ECH1, ECHDC1, ECHDC2, ECI2, EDF1, EEF1D, EEF2, EGLN2, EGLN3, EIF2S2, EIF4E3, ELOF1, ELOVL3, ELOVL5, ENPP2, ENY2, EPN2, ETFB, FAM120A, FGF1, FOXO4,
FTH1, FUBP1, FXYD1, GABRA3, GDE1, GDF5, GFPT2, GHITM, GLB1L2, GLO1, GLRX3, GNPAT, GOT2, GPBP1, GPC1, GPX3, GSTA1, GSTA2, GSTA3, GSTA5, GSTZ1, GTPBP1, GYG1, HDLBP, HEMK2,
HIGD2A, HIGD2B, HINT1, HIVEP1, HLX, HSD17B10, HSP90AA1, HSP90AA4P, HSP90AB1, HSP90AB3P, HSPA4, HSPB6, HSPB8, HSPD1, HSPE1, IGFBP4, INMT, INPP5A, INTS7, IRF4, ISCA1, IVD, JMJD6, KAZALD1, KCMF1,
KCNK2, KCTD2, KLHL25, KRT79, LAPTM4B, LDHB, LDLRAP1, LONP1, LTBR, LUC7L3, MAL, MAP1LC3A, MAP1LC3B, MAP1LC3B2, MC2R, MDH2, MIDN, MKKS, MLXIPL, MLYCD, MMAB, MME, MMP3, MPDU1, MPP7,
MRFAP1, MRFAP1L1, MRM1, MRPL12, MRPL30, MRPL36, MRPL54, MRPL55, MRPS6, MTCH1, MTCH2, MTMR14, MVD, MYRIP, NAP1L4, NAPA, NCDN, NCOR2, NDRG2, NDUFA13, NDUFA3, NDUFA5, NDUFA7, NDUFAB1, NDUFAF4,
NDUFB9, NDUFV3, NENF, NFIL3, NMT1, NNAT, NNMT, NOP56, NOVA1, NPC2, NPM1, NPR3, NUDT3, NUFIP2, NUPR1, NXN, ORM1, ORM2, P2RX5, P2RY1, PAM16, PARD3, PCYT2, PECR, PENK,
PGLS, PGRMC2, PHPT1, PINK1, PLA2G12A, PMM1, PMVK, POLA1, POLE4, PPID, PPM1A, PPP1R1A, PPP1R3C, PPP2R2A, PPP4R2, PRDX1, PRDX6, PRELID1, PRKACA, PRR5, PSMA3, PSMA4, PSMA7, PSMB1, PSMB3,
PSMC1, PSMC5, PSMC6, PSMD3, PSMD7, PTGES3, PTP4A2, QDPR, RAB4A, RAD23B, RAP1GAP2, RBP4, RCAN1, RCL1, REEP5, RETN, RHOQ, RNF10, RNF14, ROMO1, RPL12, RPL28, RPL39L, RPL7, RPLP0,
RPLP0P6, RPS14, RPS15, RPS17, RPS19, RPS8, RRAS2, RTN3, RXRA, S100A10, S100A8, SCD, SCP2, SDHB, SERBP1, SFXN1, SH3GLB2, SKP1, SLC25A19, SLC25A3, SLC25A39, SLC36A2, SMAD4, SMDT1, SMG7,
SMIM20, SMIM7, SNRPD3, SNTA1, SOD1, SORD, SPAG7, SPR, SQLE, SRXN1, SSBP1, STARD7, STIP1, STK38, STMN4, STRN3, STUB1, SUB1, SUMO3, SVIL, SWI5, SYPL1, SYT12, TBC1D16, TBCA,
TECR, TESC, THRSP, TIMM8B, TLE5, TMEM135, TMEM143, TMEM14B, TMEM14C, TMEM14DP, TMEM14EP, TMEM160, TMEM53, TMEM64, TMEM97, TMIGD1, TNKS2, TRIAP1, TRIM24, TSPO, TXN2, UBE2D3, UBE2K, ULK1, UQCR10,
UQCR11, UQCRH, UQCRHL, UQCRQ, USP10, USP47, VNN1, WDFY1, WIPF3, WIPI2, XDH, XRCC3, YBX1, YBX3, YWHAB, ZRANB2

Study: PMC6469946
